Organism: Homo sapiens
Source: Human Protein Atlas

Genes (8):
ABITRAM, AURKB, CENPC, DSN1, INCENP, KLHDC4, NUF2, SGO1

Gene class: Kinetochore (subcellular location)
